Organism: Homo sapiens
Source: Enrichr library lncHUB lncRNA Co-Expression
Set type: genes whose expression correlates most with the named gene across public RNA-seq samples
Resource: https://amp.pharm.mssm.edu/lnchub/

Genes (100):
- ACTG2 (actin gamma 2, smooth muscle)
- ACTN2 (actinin alpha 2)
- ANTXR2 (ANTXR cell adhesion molecule 2)
- ARHGAP10 (Rho GTPase activating protein 10)
- ASB2 (ankyrin repeat and SOCS box containing 2)
- ASB5 (ankyrin repeat and SOCS box containing 5)
- BAG2 (BAG cochaperone 2)
- CACNA1C (calcium voltage-gated channel subunit alpha1 C)
- CACNA1H (calcium voltage-gated channel subunit alpha1 H)
- CALD1 (caldesmon 1)
- CAP2 (cyclase associated actin cytoskeleton regulatory protein 2)
- CASQ2 (calsequestrin 2)
- CFL2 (cofilin 2)
- CHRM2 (cholinergic receptor muscarinic 2)
- CNN1 (calponin 1)
- CPED1 (cadherin like and PC-esterase domain containing 1)
- CSRP1 (cysteine and glycine rich protein 1)
- DACT3 (dishevelled binding antagonist of beta catenin 3)
- DES (desmin)
- DIXDC1 (DIX domain containing 1)
- DMD (dystrophin)
- DMPK (DM1 protein kinase)
- DNAJB5 (DnaJ heat shock protein family (Hsp40) member B5)
- EML1 (EMAP like 1)
- EPM2A (EPM2A glucan phosphatase, laforin)
- FBXL22 (F-box and leucine rich repeat protein 22)
- FERMT2 (FERM domain containing kindlin 2)
- FILIP1 (filamin A interacting protein 1)
- FILIP1L (filamin A interacting protein 1 like)
- FLNA (filamin A)
- FLNC (filamin C)
- FOXF1 (forkhead box F1)
- FOXP2 (forkhead box P2)
- FYCO1 (FYVE and coiled-coil domain autophagy adaptor 1)
- GTF2A1L (general transcription factor IIA subunit 1 like)
- HSPB6 (heat shock protein family B (small) member 6)
- HSPB7 (heat shock protein family B (small) member 7)
- ILK (integrin linked kinase)
- INPP5A (inositol polyphosphate-5-phosphatase A)
- IRAG1 (inositol 1,4,5-triphosphate receptor associated 1)
- ITGB1BP2 (integrin subunit beta 1 binding protein 2)
- JPH2 (junctophilin 2)
- KCNMA1 (potassium calcium-activated channel subfamily M alpha 1)
- KCNMB1 (potassium calcium-activated channel subfamily M regulatory beta subunit 1)
- KLHL41 (kelch like family member 41)
- LDB3 (LIM domain binding 3)
- LMOD1 (leiomodin 1)
- LMOD3 (leiomodin 3)
- LPP (LIM domain containing preferred translocation partner in lipoma)
- MAP3K20 (mitogen-activated protein kinase kinase kinase 20)
- MRGPRF (MAS related GPR family member F)
- MSRB3 (methionine sulfoxide reductase B3)
- MYH11 (myosin heavy chain 11)
- MYL9 (myosin light chain 9)
- MYLK (myosin light chain kinase)
- MYOCD (myocardin)
- MYOM1 (myomesin 1)
- MYOT (myotilin)
- MYPN (myopalladin)
- NDE1 (nudE neurodevelopment protein 1)
- NEXN (nexilin F-actin binding protein)
- NIBAN1 (niban apoptosis regulator 1)
- PALLD (palladin, cytoskeletal associated protein)
- PARVA (parvin alpha)
- PCSK7 (proprotein convertase subtilisin/kexin type 7)
- PDLIM3 (PDZ and LIM domain 3)
- PDLIM7 (PDZ and LIM domain 7)
- PDZRN3 (PDZ domain containing ring finger 3)
- PGM5 (phosphoglucomutase 5)
- PIP5K1C (phosphatidylinositol-4-phosphate 5-kinase type 1 gamma)
- PLN (phospholamban)
- POPDC1 (popeye domain cAMP effector 1)
- POPDC2 (popeye domain cAMP effector 2)
- PPP1R12A (protein phosphatase 1 regulatory subunit 12A)
- PPP1R12B (protein phosphatase 1 regulatory subunit 12B)
- PRKG1 (protein kinase cGMP-dependent 1)
- PTGES3L (prostaglandin E synthase 3 like)
- RAB23 (RAB23, member RAS oncogene family)
- RBPMS2 (RNA binding protein, mRNA processing factor 2)
- SGCA (sarcoglycan alpha)
- SLC2A4 (solute carrier family 2 member 4)
- SLMAP (sarcolemma associated protein)
- SMPX (small muscle protein X-linked)
- SMTN (smoothelin)
- SMYD1 (SET and MYND domain containing 1)
- SORBS1 (sorbin and SH3 domain containing 1)
- SPEG (striated muscle enriched protein kinase)
- STON1 (stonin 1)
- STON1-GTF2A1L (STON1-GTF2A1L readthrough)
- SVIL (supervillin)
- SYNM (synemin)
- SYNPO2 (synaptopodin 2)
- TACR2 (tachykinin receptor 2)
- TGFB1I1 (transforming growth factor beta 1 induced transcript 1)
- TNS1 (tensin 1)
- TPM1 (tropomyosin 1)
- TPM2 (tropomyosin 2)
- TSPAN2 (tetraspanin 2)
- TTLL11 (tubulin tyrosine ligase like 11)
- VCL (vinculin)

Gene list: FLNC-AS1
